TARDBP
Homo sapiens, Enrichr library Transcription Factor PPIs

Set type: proteins that physically interact with the named protein or belong to its complex

Genes (59):
- AHCYL1 (adenosylhomocysteinase like 1)
- APP (amyloid beta precursor protein)
- ARF6 (ARF GTPase 6)
- ATIC (5-aminoimidazole-4-carboxamide ribonucleotide formyltransferase/IMP cyclohydrolase)
- BRCA1 (BRCA1 DNA repair associated)
- CAND1 (cullin associated and neddylation dissociated 1)
- CSNK1A1 (casein kinase 1 alpha 1)
- CSNK2A1 (casein kinase 2 alpha 1)
- CUL3 (cullin 3)
- EXOSC10 (exosome component 10)
- FN1 (fibronectin 1)
- FUS (FUS DNA/RNA binding protein)
- GABARAPL2 (GABA type A receptor associated protein like 2)
- GTF2E1 (general transcription factor IIE subunit 1)
- GTF2E2 (general transcription factor IIE subunit 2)
- HDAC6 (histone deacetylase 6)
- HNRNPA1 (heterogeneous nuclear ribonucleoprotein A1)
- HNRNPK (heterogeneous nuclear ribonucleoprotein K)
- HNRNPR (heterogeneous nuclear ribonucleoprotein R)
- HSP90AA1 (heat shock protein 90 alpha family class A member 1)
- HSPA4 (heat shock protein family A (Hsp70) member 4)
- IRAK1 (interleukin 1 receptor associated kinase 1)
- IRAK2 (interleukin 1 receptor associated kinase 2)
- ITGA4 (integrin subunit alpha 4)
- KCNMA1 (potassium calcium-activated channel subfamily M alpha 1)
- KHDRBS2 (KH RNA binding domain containing, signal transduction associated 2)
- LDB1 (LIM domain binding 1)
- MAP1LC3A (microtubule associated protein 1 light chain 3 alpha)
- MED10 (mediator complex subunit 10)
- MED16 (mediator complex subunit 16)
- MED19 (mediator complex subunit 19)
- MED29 (mediator complex subunit 29)
- NACC1 (nucleus accumbens associated 1)
- NSD2 (nuclear receptor binding SET domain protein 2)
- NSFL1C (NSFL1 cofactor)
- NUBP2 (NUBP iron-sulfur cluster assembly factor 2, cytosolic)
- PABPN1 (poly(A) binding protein nuclear 1)
- PAXIP1 (PAX interacting protein 1)
- PCBP1 (poly(rC) binding protein 1)
- PCLAF (PCNA clamp associated factor)
- PRKN (parkin RBR E3 ubiquitin protein ligase)
- PSMA3 (proteasome 20S subunit alpha 3)
- PSMA6 (proteasome 20S subunit alpha 6)
- SETDB1 (SET domain bifurcated histone lysine methyltransferase 1)
- SF3B1 (splicing factor 3b subunit 1)
- SNU13 (small nuclear ribonucleoprotein 13)
- SQSTM1 (sequestosome 1)
- SRPRB (SRP receptor subunit beta)
- SUMO2 (small ubiquitin like modifier 2)
- SUMO3 (small ubiquitin like modifier 3)
- SYNCRIP (synaptotagmin binding cytoplasmic RNA interacting protein)
- TNFRSF14 (TNF receptor superfamily member 14)
- U2AF2 (U2 small nuclear RNA auxiliary factor 2)
- UBC (ubiquitin C)
- UBD (ubiquitin like modifier D)
- VCAM1 (vascular cell adhesion molecule 1)
- VCP (valosin containing protein)
- XRN2 (5'-3' exoribonuclease 2)
- ZHX1 (zinc fingers and homeoboxes 1)
